negative regulation of chondrocyte development (GO:0061182)
Danio rerio, FishEnrichr library GO Biological Process GeneRIF Predicted zscore

Set type: genes predicted for the term from their co-expression with genes already linked to it

Genes (79):
ackr3b, ajuba, akt2, amotl2a, arf1, boc, cad, carm1, cdh2, cdon, cemip2, col12a1a, col18a1a, col1a1b, col2a1b, col4a5, col4a6, crabp2a, creb3l2, ctnna1, dcaf7, dld, dlx3b, epha4a, ephb4b,
ewsr1a, fbn3, fras1, frem1b, frem3, fzd2, fzd7a, gli1, gli2a, gli2b, gpc4, gspt1l, hapln1a, hgfa, hmcn2, hoxd4a, id1, igf2bp1, inppl1a, isl2a, itga8, jam3b, lamb1a, mdka, meis1b,
meis3, myh9a, myo1b, net1, neurog1, notch3, nr2f1a, pard6gb, pcdh18b, pdgfra, plod1a, plxnb2a.1, prpf8, rab11a, rad21a, smarca4a, smo, smyhc1, sox9a, sulf1, tfap2a, top2a, tp53bp2a, vangl2, vclb,
wls, wnt5b, yap1, ybx1
